# tRNA dihydrouridine synthesis

Organism: Xenopus tropicalis
Source: Gene Ontology annotations
Aspect: biological process
Evidence codes: IBA biological aspect of ancestor; IEA electronic annotation; ISS sequence or structural similarity

The process whereby a uridine in a transfer RNA is converted to dihydrouridine.

Genes annotated directly (4):
- dus4l (dihydrouridine synthase 4-like): acts upstream of or within, IEA
- dus1l (dihydrouridine synthase 1-like): acts upstream of or within, IEA
- dus2 (dihydrouridine synthase 2): acts upstream of or within, IEA | involved in, IBA
- dus3l (dihydrouridine synthase 3-like): acts upstream of or within, ISS

Identifier: GO:0002943
Parent terms: is a tRNA modification
